GO term: cellular response to morphine
Species: Canis lupus familiaris
Database: Gene Ontology annotations
Description: Any process that results in a change in state or activity of a cell (in terms of movement, secretion, enzyme production, gene expression, etc.) as a result of a morphine stimulus. Morphine is an opioid alkaloid, isolated from opium, with a complex ring structure.
Identifier: GO:0071315
Parent terms: is a response to morphine; is a cellular response to isoquinoline alkaloid
Aspect: biological process
Evidence codes: IEA electronic annotation

Genes annotated directly (2):
- OPRM1 (opioid receptor mu 1): involved in, IEA
- PPP1R9B (protein phosphatase 1 regulatory subunit 9B): involved in, IEA
